Iridophore, Neural crest
Danio rerio, singleCellBase

Papers: Thyroid hormone regulates distinct paths to maturation in pigment cell lineages
Tissue: Neural crest

Markers, PMID 31140974 (2):
- pnp4a (purine nucleoside phosphorylase 4a)
- gpnmb (glycoprotein nmb)
